# mitochondrial ATP transmembrane transport

Organism: Canis lupus familiaris
Source: Gene Ontology annotations
Aspect: biological process
Evidence codes: IBA biological aspect of ancestor; IEA electronic annotation

The process in which ATP is transported across a mitochondrial membrane, into or out of the mitochondrion.

Genes annotated directly (3):
- LOC490131 (calcium-binding mitochondrial carrier protein SCaMC-1-like): involved in, IBA
- SLC25A23 (solute carrier family 25 member 23): involved in, IBA; IEA
- SLC25A41 (solute carrier family 25 member 41): involved in, IBA; IEA

Genes annotated directly: involved in, IEA; IBA (5):
A0A8I3Q5C3 SLC25A31 SLC25A4 SLC25A5 SLC25A6

Identifier: GO:1990544
Parent terms: is a ATP transport; is a purine-containing compound transmembrane transport; is a nucleotide transmembrane transport
